# Adrenal Gland Female 60-69

Organism: Homo sapiens
Source: Enrichr library GTEx Tissues V8 2023
Set type: genes expressed above or below average in a tissue or tissue sample
Resource: https://gtexportal.org/home/

Up-regulated or higher (100):
- RBBP7 (RB binding protein 7, chromatin remodeling factor)
- SLC47A1 (solute carrier family 47 member 1)
- NR5A1 (nuclear receptor subfamily 5 group A member 1)
- GSTA4 (glutathione S-transferase alpha 4)
- SERPINA5 (serpin family A member 5)
- CHRNA3 (cholinergic receptor nicotinic alpha 3 subunit)
- GALM (galactose mutarotase)
- ZSWIM5 (zinc finger SWIM-type containing 5)
- TKFC (triokinase and FMN cyclase)
- DEXI (Dexi homolog)
- KLHDC8B (kelch domain containing 8B)
- ALKAL2 (ALK and LTK ligand 2)
- PLBD2 (phospholipase B domain containing 2)
- AADAC (arylacetamide deacetylase)
- ASB4 (ankyrin repeat and SOCS box containing 4)
- CYP21A2 (cytochrome P450 family 21 subfamily A member 2)
- DUSP16 (dual specificity phosphatase 16)
- MC2R (melanocortin 2 receptor)
- MCOLN3 (mucolipin TRP cation channel 3)
- EPHX1 (epoxide hydrolase 1)
- SLC8B1 (solute carrier family 8 member B1)
- ERN1 (endoplasmic reticulum to nucleus signaling 1)
- ALAS1 (5'-aminolevulinate synthase 1)
- ABCF3 (ATP binding cassette subfamily F member 3)
- CLRN1 (clarin 1)
- ALAD (aminolevulinate dehydratase)
- RDX (radixin)
- HDHD3 (haloacid dehalogenase like hydrolase domain containing 3)
- MAP3K15 (mitogen-activated protein kinase kinase kinase 15)
- SNTB1 (syntrophin beta 1)
- KCNK3 (potassium two pore domain channel subfamily K member 3)
- ZNF280A (zinc finger protein 280A)
- WHRN (whirlin)
- CELA1 (chymotrypsin like elastase 1)
- SLC18A1 (solute carrier family 18 member A1)
- AMHR2 (anti-Mullerian hormone receptor type 2)
- AKAP7 (A-kinase anchoring protein 7)
- PPIF (peptidylprolyl isomerase F)
- DHCR24 (24-dehydrocholesterol reductase)
- SLC40A1 (solute carrier family 40 member 1)
- ZNF836 (zinc finger protein 836)
- KCNQ1 (potassium voltage-gated channel subfamily Q member 1)
- SEMA6A (semaphorin 6A)
- ZNF275 (zinc finger protein 275)
- IFITM10 (interferon induced transmembrane protein 10)
- CIMIP2B (ciliary microtubule inner protein 2B)
- AKR1B1 (aldo-keto reductase family 1 member B)
- SCARB1 (scavenger receptor class B member 1)
- FDXR (ferredoxin reductase)
- SOAT1 (sterol O-acyltransferase 1)
- DBH (dopamine beta-hydroxylase)
- HSPD1 (heat shock protein family D (Hsp60) member 1)
- C2CD2 (C2 calcium dependent domain containing 2)
- PEBP1 (phosphatidylethanolamine binding protein 1)
- PHOX2A (paired like homeobox 2A)
- KCNN2 (potassium calcium-activated channel subfamily N member 2)
- KCNJ5 (potassium inwardly rectifying channel subfamily J member 5)
- NXPH1 (neurexophilin 1)
- PORCN (porcupine O-acyltransferase)
- CYP11B1 (cytochrome P450 family 11 subfamily B member 1)
- MAP3K5 (mitogen-activated protein kinase kinase kinase 5)
- MYO7A (myosin VIIA)
- CYB561A3 (cytochrome b561 family member A3)
- RGN (regucalcin)
- VWA5B2 (von Willebrand factor A domain containing 5B2)
- CYP17A1 (cytochrome P450 family 17 subfamily A member 1)
- TH (tyrosine hydroxylase)
- HSPE1 (heat shock protein family E (Hsp10) member 1)
- FDX1 (ferredoxin 1)
- SREBF1 (sterol regulatory element binding transcription factor 1)
- AQP11 (aquaporin 11)
- CYB5B (cytochrome b5 type B)
- HOXA5 (homeobox A5)
- GSTA1 (glutathione S-transferase alpha 1)
- NR0B1 (nuclear receptor subfamily 0 group B member 1)
- ABCC3 (ATP binding cassette subfamily C member 3)
- LONP1 (lon peptidase 1, mitochondrial)
- PEX3 (peroxisomal biogenesis factor 3)
- TBX3 (T-box transcription factor 3)
- CREBL2 (cAMP responsive element binding protein like 2)
- TBC1D8B (TBC1 domain family member 8B)
- ABCB1 (ATP binding cassette subfamily B member 1)
- DDB1 (damage specific DNA binding protein 1)
- TRIM24 (tripartite motif containing 24)
- MRAP (melanocortin 2 receptor accessory protein)
- SLC16A9 (solute carrier family 16 member 9)
- AS3MT (arsenite methyltransferase)
- MGARP (mitochondria localized glutamic acid rich protein)
- HSD3B2 (hydroxy-delta-5-steroid dehydrogenase, 3 beta- and steroid delta-isomerase 2)
- SCAP (SREBF chaperone)
- SLC23A2 (solute carrier family 23 member 2)
- PAPSS2 (3'-phosphoadenosine 5'-phosphosulfate synthase 2)
- KLHL4 (kelch like family member 4)
- TM7SF2 (transmembrane 7 superfamily member 2)
- RMDN2 (regulator of microtubule dynamics 2)
- CYP11A1 (cytochrome P450 family 11 subfamily A member 1)
- DLK1 (delta like non-canonical Notch ligand 1)
- RARRES2 (retinoic acid receptor responder 2)
- GSTA3 (glutathione S-transferase alpha 3)
- STAR (steroidogenic acute regulatory protein)
